Organism: Homo sapiens
Source: miEAA, miRTarBase mature

microRNAs (51):
hsa-miR-31-3p, hsa-miR-7977, hsa-miR-30c-1-3p, hsa-miR-363-3p, hsa-miR-1260b, hsa-miR-149-3p, hsa-miR-7157-5p, hsa-miR-1273h-5p, hsa-miR-891b, hsa-miR-137-3p, hsa-miR-25-3p, hsa-miR-198, hsa-miR-138-1-3p, hsa-miR-1228-3p, hsa-miR-6780a-5p, hsa-miR-24-3p, hsa-miR-6785-5p, hsa-miR-5693, hsa-miR-92b-3p, hsa-miR-4284, hsa-miR-6788-5p, hsa-miR-3689c, hsa-miR-6883-5p, hsa-miR-4310, hsa-miR-30b-3p,
hsa-miR-367-3p, hsa-miR-5690, hsa-miR-887-5p, hsa-miR-182-5p, hsa-miR-96-5p, hsa-miR-3689b-3p, hsa-miR-5195-3p, hsa-miR-338-3p, hsa-miR-32-5p, hsa-miR-6513-5p, hsa-miR-3689a-3p, hsa-miR-34b-3p, hsa-miR-4728-3p, hsa-miR-3913-5p, hsa-miR-6799-5p, hsa-miR-92a-3p, hsa-miR-4728-5p, hsa-miR-145-5p, hsa-miR-7106-5p, hsa-miR-450a-1-3p, hsa-miR-6779-5p, hsa-miR-30c-2-3p, hsa-miR-1271-5p, hsa-miR-196a-3p, hsa-miR-3122,
hsa-miR-383-3p

microRNA set: NUP43
